Organism: Mus musculus
Source: miEAA, NPInter precursor

microRNAs (1):
mmu-mir-421

microRNA set: NONMMUG040407
